# nerve growth factor receptor binding (GO:0005163)

Organism: Mus musculus
Source: miEAA, GO Annotations indirect mature

microRNAs (19):
mmu-miR-381-3p, mmu-miR-3082-5p, mmu-miR-452-5p, mmu-miR-34b-5p, mmu-miR-804, mmu-miR-30d-5p, mmu-miR-124-3p, mmu-miR-3089-5p, mmu-miR-5101, mmu-miR-1a-3p, mmu-miR-1195, mmu-let-7d-5p, mmu-miR-665-3p, mmu-miR-495-3p, mmu-miR-324-3p, mmu-miR-759, mmu-miR-30a-5p, mmu-miR-539-5p, mmu-miR-206-3p
